# ZHX2 (zinc fingers and homeoboxes 2)

Organism: Homo sapiens
Source: ChIP-Atlas target genes
Method: ChIP-seq peaks within 1 kb of the transcription start site, averaged over public experiments; at most 1,000 genes are listed

Genes ranked by mean peak score (1000):
CCDC86, TOR1A, UBA52, AP2B1, PRPF38A, ORC1, TMEM91, B9D2, HIRIP3, JOSD2, LEMD2, MORF4L1, METTL3, TBL3, CCDC174, MVK, SCYL3, CAMLG, KAT7, DHX36, PRKCSH, ODAD3, CSDE1, ZBTB21, ENOSF1,
VPS37B, MORN4, TM9SF4, S100A13, CHTOP, NOC4L, DDX51, CSTF1, AURKA, RRM1, SZRD1, SSU72, METTL25B, ISG20L2, PTBP1, C1orf174, BLOC1S5, RANBP2, GHITM, PRR14, RBM23, CWC25, HOMER1, BRAF, TYW2,
AP1G1, RNF166, CTU2, MTURN, POT1, HACD2, EIF3E, ZBTB40, PREPL, CAMKMT, SEPTIN7, TPGS1, AP5S1, RNF139, ZNF268, PEF1, TXNDC15, CDK5RAP2, SEC23B, ING4, NBEAL1, CCDC124, ZC3H6, HINT3, HNRNPUL1,
RPA2, ESYT2, RANBP6, RBM25, NARS1, WHR1, DXO, TRIAP1, CPEB4, TBC1D17, AKT1S1, CDK11B, NUP153, DRC8, KIF15, KIAA1143, MRM3, GLOD4, XPO6, USP36, ILRUN, RBM18, MRRF, APTX, SSNA1,
ANAPC2, SLC68A1, DPAGT1, ZZEF1, CYB5D2, RPS27, TVP23B, OXSR1, TTLL11, SMG5, SHLD1, PDE4A, JARID2, ZNF747, RIF1, IPPK, IMP4, VMA22, DDX19A, ZBTB11, ADK, XRCC6, DESI1, MBD4, IFT122,
GALNT11, PAK1, DYNC2I2, COX8A, ZNF507, CNNM2, RBKS, BABAM2, RCE1, FANCD2, HES4, ATF1, NOLC1, RNF40, CFAP119, CRADD, BNIP1, SETD4, FEM1A, NUCKS1, SLC39A9, ERH, NUDT18, RACGAP1, NR3C1,
MRPL55, HOOK2, TRA2B, PELP1, MAGOH, HECA, TOR1AIP1, CATSPERG, SDF4, B3GALT6, CSTF2T, CCDC59, ELOVL5, RLF, STRIP1, GARIN5A, EMC10, ECH1, C9orf72, RPL12, LRSAM1, PPIG, KNL1, SLMAP, CDC5L,
STX4, NDUFS2, MIGA1, UBR4, MTRNR2L2, MMADHC, ZNF764, PSMD8, OSBPL11, ATP9B, STK38L, NDUFB5, MRPL47, ZNF547, TRAPPC2B, TP53BP1, AFTPH, CDK11A, C2CD5, KAT8, VPS35L, YWHAE, TMEM131, ACTR3B, UFD1,
CDC45, COQ7, RAB11B, OGDH, SF3A1, CCDC157, HEXIM2, ELOB, ST7L, CAPZA1, TTC17, HAT1, EIF4G2, LRRC8A, KYAT1, SPTY2D1, NKIRAS2, DNAJC7, CACYBP, PSMB5, GART, SRRD, HPS4, JOSD1, ENSA,
ZNF593, C1orf232, PYM1, NUP214, IWS1, YTHDF3, TSPAN31, COPS8, ADNP, LSG1, MAP3K13, GZF1, SFPQ, IDH3B, KNTC1, SLX4IP, GTF3C6, ATP5MC1, RALGAPA1, TBCCD1, DNAJB11, N4BP1, PRORP, PPP2R3C, ZBED8L,
SRCAP, LOC730183, RAD23A, USP31, SLC30A9, CLK1, PPP2CA, FAM149B1, ECD, RFX1, CSNK1G2, SSR4, IDH3G, PPP1R15B, MPDU1, LOC100996842, DHX40, DLG1, NECAP1, MTRNR2L8, NAPEPLD, AIG1, BAX, TMUB2, NUP35,
ACTR8, CUEDC2, MFN2, SRSF3, TRMT61B, CCDC150, INTS8, OPA3, GTF2H3, EIF2B1, THAP4, ATG4B, GUK1, H2BC15, H2AC15, ZSWIM7, TTC19, ZBED5, EXOSC2, KMT2E, MCMBP, HAUS5, RPL13A, BCAS2, SLC35A4,
APBB3, RPS6KB2, PDE7A, GABPB2, ZNF524, FIZ1, PSTK, CIPC, KPTN, EIF4A1, PRPF38B, ANAPC10, ABCE1, RAF1, RBM12, CPNE1, NAA60, PPP1R21, TSSC4, FBXL19, RPF2, LOXL3, DOK1, SPAG4, MRPL44,
TSSK6, NDUFA13, FAM53C, CDC25C, ZFX, BROX, AIDA, MZF1, TBC1D15, VPS16, PCED1A, MFF, NELFA, THRAP3, OTUD6B, USF1, RBM42, TMEM17, RPRD1A, B4GALT3, UBE2J2, ZNF721, PIGG, NGDN, WARS2,
USE1, RPL24, THUMPD1, TMEM101, ZNF614, CCDC186, PHB2, MED25, HTR5A, SMC4, RMDN3, IFT80, RBSN, MAGOHB, CARD8, TRMT44, ACOX3, ZDHHC3, EXOSC7, NDUFS7, PPIL4, YY1, RFC2, DEPTOR, ELL2,
AP3D1, DDX5, PSKH1, TTC1, TRMT10C, E4F1, COX7A2, PPP1R3F, RRP15, N4BP2L2, RNPS1, LYRM1, DCUN1D3, FDXACB1, UQCC4, CFAP68, FAM193B, CRELD2, ALG12, WFDC3, DNTTIP1, PCIF1, ZNF426, SKIC2, NELFE,
ANGEL2, NRF1, NPAS4, RBM28, NAF1, GOLPH3, DCTN4, MTF2, KATNB1, NUDCD3, ARMC5, MRPS14, CWC22, FARSA, WDR53, TMEM203, NDOR1, FBXO45, ZNF41, ETF1, TPT1, RBM4, OXNAD1, DPH3, ZNF300,
WASHC5, NSMCE2, COG1, ZNF2, BDP1, RCAN1, TRIP4, RTF2, XKR7, ZC3H4, SELENOK, BTBD9, KDM3A, POMZP3, FAU, WDR33, CCNT1, UBE2G1, TMEM259, TAPT1, TMED10, CRK, VIRMA, MED18, SNAP25,
IQUB, NOP58, U2SURP, CYCS, PTRHD1, NSFL1C, CENPO, IKZF5, ACADSB, SLC71A3P, ANKRD13C, TMEM187, HCFC1, EEF1AKMT4-ECE2, EEF1AKMT4, ATXN1L, ALG3, TRMO, MCM5, CCDC71, COQ5, DHDDS, KPNA5, SF3B5, POLR2M,
PHF20, KIFC1, TUBGCP6, DEDD, BBS1, COX20, COX18, DRC9, SLC35F5, SMC3, LUC7L3, WDR7, SASS6, EIF1B, DDX42, CCDC47, NOP53, NCDN, KIAA0319L, ASPSCR1, UFC1, PRPF8, PEX7, ZBTB17, LMLN,
DRAP1, C11orf68, PRMT9, PRKAB2, CHD1L, TUFM, SH2B1, RBM4B, AKAP9, IST1, MTHFSD, CDC14B, ZC3H11A, RNF44, CTNNB1, TSLIG2, MDC1, GTPBP10, NCAPH2, LMF2, MRPL21, KNOP1, IGHMBP2, WIZ, CELF1,
PPP2R3B, HTATSF1, PCNX4, WASL, ARPP19, IQSEC3, SETD3, CCNK, PHF8, FCF1, AREL1, SLC71A2, FAM177A1, MED27, CCDC167, SRSF5, PRRC2A, DLD, CLTC, CLK4, MRPL2, KLC4, UQCRH, LRRC41, PGBD4,
EMC7, RPL23, EMD, INO80B, ATP5F1A, PHF7, BAP1, YTHDC2, TXNL4B, DHX38, GDI1, WBP11, C12orf60, DARS2, CENPL, GBA1, SIRT2, NFKBIB, POLR1H, LMTK2, ZHX2, NUP133, ACTR3, PURB, FBXO38,
PSMF1, DUS3L, NOP9, DHRS1, ATP1B3, CXXC1, SEC62, ERCC5, EPC1, MRPL36, ZNF165, BRIX1, FBXL18, ZNF185, DDX18, TRAF4, TTC16, PTRH1, EIF3B, TAF8, GTF3C2, KHDC4, ATP13A1, DESI2, LDAH,
SEC24C, RPS11, OSBPL9, HNRNPD, C1D, RNF114, MRPL4, CPPED1, WRAP53, TP53, HIPK1, YTHDC1, EXOSC9, RPL21, SAR1B, RLIM, SRRT, ZGRF1, LARP7, SNX5, MGME1, SPTLC1, ACTR5, MANF, THAP6,
FUZ, MRPL3, ZDHHC7, TRUB2, COQ4, MINDY4, NFYC, VEZT, FGD6, SHOC2, BBIP1, HPS5, GTF2H1, PARP2, SEC31A, OCIAD1, RBM33, ATG16L1, PREB, LCLAT1, NFX1, PCBP1, PTPN4, TSC1, DYNLT2,
GFI1B, ERMARD, C7orf25, PMPCA, ENTR1, SLC25A3, ACAD9, NR2C2, TFPT, PRPF31, STRN4, FKRP, AASDH, KICS2, DNAJC30, BUD23, NDUFS5, UQCRQ, GDF9, SLC5A6, ATRAID, PRRC2C, RAB30, OVCA2, NUS1,
SLC25A44, ZNF606, WIPF2, OGT, MCM10, SPHK2, MTDH, MED24, SRSF7, THAP9, ADPRS, MRPS10, BCL2L13, ZNF326, OTUD3, CSNK2A1, SSBP1, GARS1, RAB5A, NBR1, EFHB, ILF3, SRSF11, LRRC40, PPP1R12B,
APC, PFDN4, WSB1, CHCHD5, DCP1A, NDUFV1, NUDT3, TERF2, NR1H2, SLC17A5, CCNL1, YIPF6, PTPA, CRAT, EXD2, ARNT, STX16, NISCH, ARFGEF2, TMEM222, CLPB, TMEM208, FBXL9P, MRPL52, LRRC37A3,
ZNF318, TPD52L2, AHCYL1, ZNF76, ABT1, WDR46, PFDN6, TAB2, ATAD3B, RFC1, CASD1, CREM, PCCB, TCTN2, UBE2M, ARF1, ADGRG3, PUF60, ALS2, PRSS27, HDAC4, MRPL20, DIABLO, CEP350, CENPW,
ESCO1, MZT2A, STX18, SNX17, EIF2B4, SPRYD4, RPS28, NDUFA7, ZNF891, ZNF10, MRPS35, RPS14, MRPL58, TBP, PSMB1, PCNP, DIDO1, CELSR3, TBC1D22A, SNU13, RSPRY1, PSME3IP1, GNL3L, RARA, CMSS1,
SNX1, NCBP2AS2, NCBP2, VPS28, EIF3H, PEX3, ADAT2, ARCN1, RPL6, NDUFS3, KBTBD4, RAB1B, CLN3, UBAP1, ATF6, TANGO6, POLR3D, GID8, LONP1, CATSPERD, PRPF6, PPP1CC, MRFAP1, CKS2, QTRT2,
CCDC191, WDR74, UBN2, NME1-NME2, NME1, ZNF264, RPL8, LEMD3, SPG11, TIMM22, PMPCB, PTPN11, ZNF561, RAB14, GSN, RAB37, KLHL15, PWP1, SECISBP2, UQCRC2, CLSTN1, TVP23C, PFAS, ATL2, MYNN,
EIF2B5, DPY19L4, SIK1B, SIK1, RRP1B, HSF2BP, MRPS23, TMEM217, TBC1D22B, TIMM44, TTI1, RPRD1B, ZC3H3, MRFAP1L1, PHC3, GPR137, SREK1, RUNDC1, PTGES3L-AARSD1, PTGES3L, WDR48, SCN11A, BMS1, USP6NL, PRMT5,
HNRNPM, DDX6, THOC1, LARS2, ATP6V0A1, TMEM128, ZNF574, TOR1B, TOMM6, UBE2V2, COQ9, CIAPIN1, DDX47, TAF3, TMEM237, NCOA5, RPS8, KAT5, SCAF8, SPATA2, MRPS18C, HELQ, LSM5, RABGEF1, MED9,
EZR, RPS7, COMT, STRAP, PDE4DIP, C5orf15, ZNF548, TIMM10B, ARFIP2, SECISBP2L, THAP1, TAB1, SRSF2, MFSD11, HSPE1-MOB4, HSPE1, HSPD1, MAP3K2, NSUN4, AARSD1, ZNF335, RABL3, GTF2E1, DDX17, ZNF274,
ZNF484, PFDN2, NIT1, DNAJB12, PPP2R2D, PPWD1, CENPK, TNRC6A, VCPKMT, SMPD4, MZT2B, RPL18, SF3A3, VAMP2, TAF2, FAF2, DRG2, CEBPZ, CDK5RAP1, TPR, ODR4, CIRBP, ZNF23, ZNF410, ZC3HC1,
TJAP1, SRRM1, PPP1R8, ZBTB4, POLR2A, GPAM, ITSN2, ZHX1-C8orf76, ZHX1, TM2D1, FRA10AC1, AARS2, DUS2, DDX28, MAP2K1, MVB12A, ZNRD2, SRRM2, FBXO34, NR1H3, INTS12, GSTCD, ACP2, TEX14, RAD51C,
DDX1, NCOA3, KLC1, UQCRB, RPL9, LIAS, GTF3C3, MRPL42, NACA, AIP, UBXN7, RHOT2, SAP30BP, RECQL5, SRPRA, USPL1, HMGB1, SPACA9, IFT172, AK8, COX19, MED23, OSCAR, NOL10, NDUFA3,
MAP2K5, ABCC10, RHEB, DOLPP1, MRPS15, AOPEP, PAF1, ATP6V0C, EDC3, SNX13, LRRC57, HAUS2, FASTKD4, POLR1F, TRIM39, ZNF394, PUM1, MAPK8IP3, UQCC6, ZFC3H1, THAP2, KRR1, DHX15, PNPLA6, PINX1
